Cell type: Immune oligodendroglial cell(imOLG), White matter
Species: Homo sapiens
Database: CellMarker 2.0
Papers: Altered human oligodendrocyte heterogeneity in multiple sclerosis. Nature 2019 (PMID 30747918)
Tissue: White matter
Condition: normal

Marker genes (2):
- APOE (apolipoprotein E): experiment (PMID 30747918)
- CD74 (CD74 molecule): experiment (PMID 30747918)
